NONHSAG044130
Homo sapiens, miEAA, NPInter mature

microRNAs (4):
hsa-miR-140-3p, hsa-miR-199b-5p, hsa-miR-3129-5p, hsa-miR-199a-5p
